# PRUDENT DIETARY PATTERN

Organism: Homo sapiens
Source: Enrichr library GWAS Catalog 2025
Set type: genes mapped to variants associated with a trait
Resource: https://www.ebi.ac.uk/gwas

Genes (38):
ACSM1 DEFB116 PTPN21 KCNJ2 TMEM260 CDC16 PCK1 TUSC3 CNGB1 PADI2 GH2 NELL1 NALCN SAXO1 CDH7 DEFB121 ZNF420 TPX2 GDF10 ZNF585A DEFB123 FOXP1 VIT STON2 BCL2L1
SMKR1 DEFB115 GSX2 THSD7B HTR1E ACSS3 CTCFL ADGRL2 PPP1R21 KIF26B BCKDHB DEFB118 SH3BP5
